oxidative RNA demethylation
Homo sapiens, Gene Ontology annotations

The removal of the methyl group from one or more nucleotides within an RNA molecule involving oxidation (i.e. electron loss) of one or more atoms.

Identifier: GO:0035513
Parent terms: is a RNA modification; is a oxidative demethylation
Aspect: biological process
Evidence codes: IBA biological aspect of ancestor; IDA direct assay

Genes annotated directly (3):
- ALKBH7 (alkB homolog 7, RNA demethylase): involved in, IDA PMID:34253897
- ALKBH1 (alkB homolog 1, histone H2A dioxygenase): involved in, IDA PMID:31188562; IBA
- JMJD6 (jumonji domain containing 6, arginine demethylase and lysine hydroxylase): involved in, IDA PMID:24360279
